Disease: mitochondrial complex V (ATP synthase) deficiency nuclear type 5
Species: Danio rerio
Database: Alliance of Genome Resources disease annotations
Description: A mitochondrial complex V (ATP synthase) deficiency that has material basis in homozygous mutation in the ATP5F1D gene on chromosome 19p13.3.
Identifier: DOID:0070463
Synonyms: ATP5F1D-RELATED CONDITION; MC5DN5; MITOCHONDRIAL COMPLEX V (ATP SYNTHASE) DEFICIENCY, ATP5F1D TYPE
Parent terms: is a autosomal recessive disease; is a mitochondrial complex V (ATP synthase) deficiency
Evidence codes: IEA electronic annotation

Associated genes (1):
- atp5f1d (ATP synthase F1 subunit delta): implicated via orthology, IEA based on ATP5F1D (Hsa), ATPsynδ (Dme)
